Organism: Homo sapiens
Source: Enrichr library Orphanet Augmented 2021
Set type: genes associated with a disease
Resource: http://www.orphadata.org/

Genes (103):
- ATP5F1B (ATP synthase F1 subunit beta)
- ATP5F1C (ATP synthase F1 subunit gamma)
- ATP5MC3 (ATP synthase membrane subunit c locus 3)
- ATP5PB (ATP synthase peripheral stalk-membrane subunit b)
- ATP5PO (ATP synthase peripheral stalk subunit OSCP)
- CCDC51 (coiled-coil domain containing 51)
- CHCHD4 (coiled-coil-helix-coiled-coil-helix domain containing 4)
- CIAO2A (cytosolic iron-sulfur assembly component 2A)
- CIAO2B (cytosolic iron-sulfur assembly component 2B)
- COA6 (cytochrome c oxidase assembly factor 6)
- COQ9 (coenzyme Q9)
- COX14 (cytochrome c oxidase assembly factor COX14)
- COX4I1 (cytochrome c oxidase subunit 4I1)
- COX5B (cytochrome c oxidase subunit 5B)
- COX6B1 (cytochrome c oxidase subunit 6B1)
- COX8A (cytochrome c oxidase subunit 8A)
- CYC1 (cytochrome c1)
- DCTPP1 (dCTP pyrophosphatase 1)
- DNPH1 (2'-deoxynucleoside 5'-phosphate N-hydrolase 1)
- ECHS1 (enoyl-CoA hydratase, short chain 1)
- EIF3I (eukaryotic translation initiation factor 3 subunit I)
- EIF3K (eukaryotic translation initiation factor 3 subunit K)
- EMC6 (ER membrane protein complex subunit 6)
- FH (fumarate hydratase)
- GHITM (growth hormone inducible transmembrane protein)
- GRPEL1 (GrpE like 1, mitochondrial)
- HAX1 (HCLS1 associated protein X-1)
- HINT2 (histidine triad nucleotide binding protein 2)
- HSD17B10 (hydroxysteroid 17-beta dehydrogenase 10)
- IDH3B (isocitrate dehydrogenase (NAD(+)) 3 non-catalytic subunit beta)
- IFRD2 (interferon related developmental regulator 2)
- IMP3 (IMP U3 small nucleolar ribonucleoprotein 3)
- KARS1 (lysyl-tRNA synthetase 1)
- KGD4 (alpha-ketoglutarate dehydrogenase subunit 4)
- LTAP1 (lipid transport auxiliary protein 1)
- MDH2 (malate dehydrogenase 2)
- MRPL11 (mitochondrial ribosomal protein L11)
- MRPL12 (mitochondrial ribosomal protein L12)
- MRPL14 (mitochondrial ribosomal protein L14)
- MRPL15 (mitochondrial ribosomal protein L15)
- MRPL16 (mitochondrial ribosomal protein L16)
- MRPL18 (mitochondrial ribosomal protein L18)
- MRPL2 (mitochondrial ribosomal protein L2)
- MRPL21 (mitochondrial ribosomal protein L21)
- MRPL24 (mitochondrial ribosomal protein L24)
- MRPL27 (mitochondrial ribosomal protein L27)
- MRPL34 (mitochondrial ribosomal protein L34)
- MRPL36 (mitochondrial ribosomal protein L36)
- MRPL37 (mitochondrial ribosomal protein L37)
- MRPL40 (mitochondrial ribosomal protein L40)
- MRPL43 (mitochondrial ribosomal protein L43)
- MRPL54 (mitochondrial ribosomal protein L54)
- MRPL58 (mitochondrial ribosomal protein L58)
- MRPS18A (mitochondrial ribosomal protein S18A)
- MRPS18B (mitochondrial ribosomal protein S18B)
- MRPS24 (mitochondrial ribosomal protein S24)
- MRPS35 (mitochondrial ribosomal protein S35)
- MRPS7 (mitochondrial ribosomal protein S7)
- NAXE (NAD(P)HX epimerase)
- NDUFA12 (NADH:ubiquinone oxidoreductase subunit A12)
- NDUFA8 (NADH:ubiquinone oxidoreductase subunit A8)
- NDUFAB1 (NADH:ubiquinone oxidoreductase subunit AB1)
- NDUFB10 (NADH:ubiquinone oxidoreductase subunit B10)
- NDUFB11 (NADH:ubiquinone oxidoreductase subunit B11)
- NDUFB3 (NADH:ubiquinone oxidoreductase subunit B3)
- NDUFB9 (NADH:ubiquinone oxidoreductase subunit B9)
- NDUFC1 (NADH:ubiquinone oxidoreductase subunit C1)
- NDUFS2 (NADH:ubiquinone oxidoreductase core subunit S2)
- NDUFS3 (NADH:ubiquinone oxidoreductase core subunit S3)
- NDUFV1 (NADH:ubiquinone oxidoreductase core subunit V1)
- NDUFV2 (NADH:ubiquinone oxidoreductase core subunit V2)
- OXSM (3-oxoacyl-ACP synthase, mitochondrial)
- POLDIP2 (DNA polymerase delta interacting protein 2)
- POP7 (POP7 ribonuclease P/MRP subunit)
- PRADC1 (protease associated domain containing 1)
- PRDX3 (peroxiredoxin 3)
- PREB (prolactin regulatory element binding)
- PSMA1 (proteasome 20S subunit alpha 1)
- PSMA5 (proteasome 20S subunit alpha 5)
- PSMA7 (proteasome 20S subunit alpha 7)
- PSMB1 (proteasome 20S subunit beta 1)
- PSMB3 (proteasome 20S subunit beta 3)
- PSMB6 (proteasome 20S subunit beta 6)
- PSMB7 (proteasome 20S subunit beta 7)
- PSMD13 (proteasome 26S subunit, non-ATPase 13)
- PSMD4 (proteasome 26S subunit ubiquitin receptor, non-ATPase 4)
- PSMD8 (proteasome 26S subunit, non-ATPase 8)
- RPP25L (ribonuclease P/MRP subunit p25 like)
- SDHA (succinate dehydrogenase complex flavoprotein subunit A)
- SDHAF1 (succinate dehydrogenase complex assembly factor 1)
- SDHB (succinate dehydrogenase complex iron sulfur subunit B)
- SDHD (succinate dehydrogenase complex subunit D)
- SLC25A5 (solute carrier family 25 member 5)
- STOML2 (stomatin like 2)
- SUCLG1 (succinate-CoA ligase GDP/ADP-forming subunit alpha)
- TOMM6 (translocase of outer mitochondrial membrane 6)
- TUFM (Tu translation elongation factor, mitochondrial)
- UQCC4 (ubiquinol-cytochrome c reductase complex assembly factor 4)
- UQCR10 (ubiquinol-cytochrome c reductase, complex III subunit X)
- UQCRC1 (ubiquinol-cytochrome c reductase core protein 1)
- UQCRC2 (ubiquinol-cytochrome c reductase core protein 2)
- UQCRFS1 (ubiquinol-cytochrome c reductase, Rieske iron-sulfur polypeptide 1)
- UQCRQ (ubiquinol-cytochrome c reductase complex III subunit VII)

Set: Isolated succinate-CoQ reductase deficiency ORPHA:3208
